# normal protein localization to cell cortex during meiotic prophase I

Organism: Schizosaccharomyces pombe
Source: PomBase single-locus phenotype annotations

A cell phenotype in which the localization of a protein to the cell cortex is normal (i.e. indistinguishable from wild type) during prophase of the first meiotic nuclear division.

Genes whose perturbation gives this phenotype (2):
- num1 (dynein-anchoring factor Num1): num1-deltaRU (amino_acid_deletion_and_mutation, Not assayed or wild type, microscopy) PMID:16624923
- tip1 (CLIP170 family protein Tip1): tip1delta (deletion, microscopy) PMID:16624923

Identifier: FYPO:0007167
Synonyms: normal protein localisation to cell cortex during meiotic prophase I; normal protein localisation to cell cortex during prophase I
Parent terms: is a normal protein localization during meiosis
